Antigen presentation cancer-associated fibroblast, Lung, Lung Adenocarcinoma
Homo sapiens, CellMarker 2.0

Papers: Single-cell transcriptome analysis revealed a suppressive tumor immune microenvironment in EGFR mutant lung adenocarcinoma. Journal for immunotherapy of cancer 2022 (PMID 35140113)
Tissue: Lung
Condition: Lung Adenocarcinoma

Marker genes (1):
- SPLI: experiment (PMID 35140113)
